Organism: Homo sapiens
Source: ChEA3 tissue library, muscle
Content: genes co-expressed with the factor in samples of this tissue

Co-expressed genes (300):
NDE1, PSD, MYH11, MTCYBP21, ISL2, HMG20B, BRSK2, SLC8A2, HOXB5, EPHA6, MAB21L2, RP11-598O12.1, BMP3, LIPI, PLXNB3, PDLIM4, FBXO41, LHCGR, CNIH2, LRRC3, CHRM3, AGBL5, NSMF, SCRN1, NEMP1,
STON1, HOXB6, EPOP, PGRMC1, SACK1D, GLP2R, FOXF1, MTCL1, GTF2A1L, DENND2B, DYNC2I2, ITPKA, NKX2-3, RP11-379I19.2, MYLK, NT5DC3, EPHA7, FAXC, WDR45B, PRKCSH, CCDC74B, TOP1MT, TPGS2, CTBP2, SH3GL1,
NLGN2, DLK2, DLG4, NCS1, RCC2, RPL7A, HCN3, BTG3, WHRN, ACTG2, YWHAQ, CDKN2A, PTTG1IP, FANCG, SHANK2, KDELR1, TSHZ3, RP11-346E8.1, UBXN10, TP53, PTBP1, SAE1, BAIAP2, LBR, RBFOX3,
SAP30, RP11-301A5.2, GPRIN1, TM9SF3, HOXA1, PRIMA1, C4orf46, PRPS2, PSRC1, TMEM123, NUDT11, SHISA5, DZIP1, E2F1, SPIN1, SIGMAR1, MEN1, PBX4, TRIP6, FBXO7, WASF2, ZWINT, ABR, JAM3, PABIR2,
FANCA, IGF2BP2, RAB34, RHOB, PABPC1, DVL2, RAB28, TICRR, PDZRN4, HOXB3, TRAF7, RAD54L, TYMS, STAB2, GNL1, GJC1, RUMY2, CDCA5, PGD, VANGL1, RECQL4, CSRP1, ARHGEF18, CNOT6, AC004381.6,
SLC36A4, TIMELESS, CNN3, TMEM183A, OLFML3, CELSR3, CBX8, GPR153, CHN1, BAX, RUMY1, PRELID1, B3GAT3, TLE3, CARHSP1, ANP32B, NECAB1, SLBP, VKORC1, HOXB8, RBM15B, CENPH, BIRC5, ARHGEF2, CERK,
SPATA2L, GNAO1, SUPT16H, HNRNPA1, SULT4A1, KLHL17, PPP1R12C, C18orf54, KHDRBS1, POC1A, PRELID3A, PLK4, C1orf226, CNTROB, SPINDOC, MELK, SHKBP1, ASF1B, SMKR1, MOB1A, PROSER2, EEF2, RUMY4, TDP1, NRM,
NONO, CNGA3, TMEM198, EME1, TACR2, ANKS6, PAICS, TFAP2C, TEDC2, FGD1, CDON, DCLRE1B, CDK5R2, CPNE1, HOXC13, XKR6, CHD3, CIT, PDCD4, CD82, NUF2, POLDIP3, PITPNA, PTMS, CENPM,
PLA2G2F, HDAC1, UNC119, FBXO5, LMF1, RPL18, TSEN34, MEIS1, RAB23, NAP1L1, SV2A, FOXM1, EZH2, NHSL3, TRAF4, CENPU, RP11-564D11.3, MROH6, MASTL, PPIA, STON1-GTF2A1L, CDK1, RRM2, CDC45, TUB,
MTA2, TACC3, SAMD4B, CYBC1, PARVA, PKMYT1, RUMY3, CDC25B, RBMS1, SEPTIN9, ABL1, NCAPG2, SLC75A1, PLXNB1, KIFC1, ACTG1, RFWD3, SF3A2, GNAI1, CERS2, APC2, ACTB, DSN1, POLD1, CDT1,
HHAT, KHSRP, KANK2, GOLM1, IFT140, PDIA2, MTA3, MEX3D, GANAB, TUBG2, NDOR1, CDH24, SLC39A1, TRIM11, UBE2I, TBC1D16, BTC, C21orf58, CCNE2, NCAPH, TCF3, NT5DC2, NEIL3, MPP2, WNT10B,
KIF15, CNOT8, ARHGDIA, IP6K1, NTSR1, RPL4, MXD3, GGH, CHTF18, CCDC137, PNMA6A, NAT14, GDI1, ZNF503, CTB-133G6.1, DNMT1, ZNF286A, MIS18A, OGFR, GAD1, SLC1A5, MGAT5B, SARDH, CTBP2P5, METRNL

Transcription factor: NKX3-2 (NK3 homeobox 2)
